cellular oxidant detoxification
Aspergillus nidulans FGSC A4, Gene Ontology annotations

Any process carried out at the cellular level that reduces or removes the toxicity superoxide radicals or hydrogen peroxide.

Identifier: GO:0098869
Parent terms: is a cellular detoxification
Child terms with annotated genes: removal of superoxide radicals (6)
Aspect: biological process
Evidence codes: IEA electronic annotation

Genes annotated directly: involved in, IEA (34):
- ANIA_06024 (protein gstB)
- ANIA_02846 (protein gpxA)
- ANIA_08553 (catalase)
- ANIA_03849 (putative 2-hydroxychromene-2-carboxylate isomerase)
- ppoA
- ANIA_04215 (glutaredoxin)
- ANIA_00629 (glutathione S-transferase)
- ANIA_07924 (uncharacterized protein)
- ANIA_10273 (glutathione S-transferase family protein)
- ANIA_03298 (putative DSBA family oxidoreductase)
- catA (catalase catA)
- ANIA_06457 (peroxidase family protein)
- ANIA_08218 (protein trxB)
- fgaCat (catalase catC)
- ccp1
- ANIA_05028 (protein ppoC)
- ANIA_02578 (peroxidase family protein)
- gliT (thioredoxin reductase gliT)
- ANIA_10223 (peroxiredoxin)
- ANIA_06320 (protein ppoB)
- ANIA_06963 (NAD(P)/FAD-dependent oxidoreductase)
- ANIA_06158 (MAPEG family protein)
- catB
- glr1 (glutathione-disulfide reductase glrA)
- AN5440
- ANIA_06936 (2-hydroxychromene-2-carboxylate isomerase)
- ANIA_03973 (peroxiredoxin)
- prxA
- ANIA_08080 (PRX5-like subfamily peroxiredoxin)
- ANIA_03687 (peroxiredoxin family protein)
- katG
- ANIA_08395 (peroxidase family protein)
- ANIA_04301 (thioredoxin peroxidase DOT5)
- stcC

Further genes annotated to more specific terms (6):
ANIA_00785, ANIA_01131, ANIA_06045, sod2, sodA, trr1
